Organism: Saccharomyces cerevisiae S288C
Source: Saccharomyces Genome Database phenotype annotations

Genes whose perturbation gives this phenotype (51):
- CFD1 (iron-sulfur cluster assembly protein CFD1): null, heterozygous diploid, systematic mutation set PMID:24360837
- GPI14 (glycosylphosphatidylinositol-alpha 1,4 mannosyltransferase I): null, heterozygous diploid, systematic mutation set PMID:24360837
- YFL032W: null, homozygous diploid, systematic mutation set PMID:24360837
- DOG2 (2-deoxyglucose-6-phosphatase): null, heterozygous diploid, systematic mutation set PMID:24360837; null, homozygous diploid, systematic mutation set PMID:24360837; null, classical genetics PMID:31481524
- SNF1 (AMP-activated serine/threonine-protein kinase catalytic subunit SNF1): null, heterozygous diploid, systematic mutation set PMID:24360837; null, classical genetics, sensitivity observed during growth on the carbon source glucose PMID:25116136; null, classical genetics PMID:31481524; 1 more
- FAF1 (Faf1p): null, heterozygous diploid, systematic mutation set PMID:24360837
- AAC1 (ADP/ATP carrier protein AAC1): null, heterozygous diploid, systematic mutation set PMID:24360837
- RLM1 (Rlm1p): null, homozygous diploid, systematic mutation set PMID:24360837; null, classical genetics PMID:31481524
- RET1 (DNA-directed RNA polymerase III core subunit RET1): null, heterozygous diploid, systematic mutation set PMID:24360837
- BCK2 (Bck2p): null, heterozygous diploid, systematic mutation set PMID:24360837
- COX5B (cytochrome c oxidase subunit Vb): null, heterozygous diploid, systematic mutation set PMID:24360837
- TUS1 (Rho family guanine nucleotide exchange factor TUS1): null, classical genetics PMID:31481524
- POR2 (putative porin POR2): null, heterozygous diploid, systematic mutation set PMID:24360837
- RSM25 (mitochondrial 37S ribosomal protein mS23 RSM25): null, heterozygous diploid, systematic mutation set PMID:24360837
- SYG1 (Syg1p): null, heterozygous diploid, systematic mutation set PMID:24360837
- RAD7 (UV-damaged DNA-binding protein RAD7): null, heterozygous diploid, systematic mutation set PMID:24360837
- SNF4 (AMP-activated serine/threonine-protein kinase regulatory subunit SNF4): null, heterozygous diploid, systematic mutation set PMID:24360837
- ARD1 (peptide alpha-N-acetyltransferase complex A subunit ARD1): null, homozygous diploid, systematic mutation set PMID:24360837
- IRE1 (bifunctional endoribonuclease/protein kinase IRE1): null, homozygous diploid, systematic mutation set PMID:24360837; null, classical genetics PMID:31481524
- PFK26 (6-phosphofructo-2-kinase): null, heterozygous diploid, systematic mutation set PMID:24360837
- MID2 (Mid2p): null, classical genetics PMID:31481524
- ROM2 (Rho family guanine nucleotide exchange factor ROM2): null, classical genetics PMID:31481524
- SLG1 (Slg1p): null, classical genetics PMID:31481524
- RHO1 (Rho family GTPase RHO1): null, heterozygous diploid, systematic mutation set PMID:24360837
- SDP1 (mitogen-activated protein kinase tyrosine protein phosphatase SDP1): null, heterozygous diploid, systematic mutation set PMID:24360837
- THS1 (threonine--tRNA ligase THS1): null, heterozygous diploid, systematic mutation set PMID:24360837
- HTC1 (Htc1p): null, homozygous diploid, systematic mutation set PMID:24360837
- FMT1 (methionyl-tRNA formyltransferase): null, heterozygous diploid, systematic mutation set PMID:24360837
- MKK1 (mitogen-activated protein kinase kinase MKK1): null, classical genetics PMID:31481524
- TIM12 (Tim12p): null, heterozygous diploid, systematic mutation set PMID:24360837
- RRD1 (peptidylprolyl isomerase RRD1): null, heterozygous diploid, systematic mutation set PMID:24360837
- DOG1 (2-deoxyglucose-6-phosphatase): null, classical genetics PMID:31481524
- PRS4 (ribose phosphate diphosphokinase subunit PRS4): null, heterozygous diploid, systematic mutation set PMID:24360837
- HAC1 (transcription factor HAC1): null, homozygous diploid, systematic mutation set PMID:24360837; null, classical genetics PMID:31481524
- IST3 (U2 snRNP complex subunit IST3): null, heterozygous diploid, systematic mutation set PMID:24360837
- BCK1 (mitogen-activated protein kinase kinase kinase BCK1): null, classical genetics PMID:31481524
- TPH3 (Tph3p): null, heterozygous diploid, systematic mutation set PMID:24360837
- MKK2 (putative mitogen-activated protein kinase kinase MKK2): null, classical genetics PMID:31481524
- ACK1 (Ack1p): null, homozygous diploid, systematic mutation set PMID:24360837; null, classical genetics PMID:31481524
- YIL059C (uncharacterized protein): null, heterozygous diploid, systematic mutation set PMID:24360837
- CMS1 (Cms1p): null, heterozygous diploid, systematic mutation set PMID:24360837
- YIL012W (uncharacterized protein): null, heterozygous diploid, systematic mutation set PMID:24360837
- PIG2 (putative protein phosphatase regulator PIG2): null, heterozygous diploid, systematic mutation set PMID:24360837
- APM2 (Apm2p): null, heterozygous diploid, systematic mutation set PMID:24360837
- SSB1 (Hsp70 family ATPase SSB1): null, heterozygous diploid, systematic mutation set PMID:24360837
- RPO31 (DNA-directed RNA polymerase III core subunit RPO31): null, heterozygous diploid, systematic mutation set PMID:24360837
- SNP1 (U1 snRNP complex subunit SNP1): null, heterozygous diploid, systematic mutation set PMID:24360837
- SLT2 (mitogen-activated serine/threonine-protein kinase SLT2): null, classical genetics PMID:31481524
- SAK1 (serine/threonine protein kinase SAK1): null, homozygous diploid, systematic mutation set PMID:24360837; null, classical genetics, sensitivity observed during growth on glucose carbon source PMID:25116136
- POP1 (ribonuclease P/MRP protein subunit POP1): null, heterozygous diploid, systematic mutation set PMID:24360837
- PTK2 (protein kinase PTK2): null, heterozygous diploid, systematic mutation set PMID:24360837

Phenotype: resistance to chemicals: decreased (2-deoxy-D-glucose)
Parent terms: is a resistance to chemicals: decreased
